Organism: Drosophila melanogaster
Source: FlyBase phenotype annotations (phenotypic class, or the anatomical structure affected)

Genes whose perturbation gives this phenotype (1):
- Src64B (Src oncogene at 64B): Src64B<PI> PMID:12223401

Phenotype: outer nurse cell ring canal rim
Electron opaque outer rim of a nurse cell ring canal.
Identifier: FBbt:00004882
Parent terms: is a nurse cell ring canal rim
